Organism: Mus musculus
Source: Gene Ontology annotations
Aspect: biological process
Evidence codes: IEA electronic annotation; IMP mutant phenotype; ISO sequence orthology

Genes annotated directly (3):
- Wt1 (WT1 transcription factor): involved in, IMP PMID:8395349
- Tifab (TRAF-interacting protein with forkhead-associated domain, family member B): involved in, IEA; ISO
- Neurog1 (neurogenin 1): involved in, IEA; ISO

GO term: thorax and anterior abdomen determination
Specification of the central (trunk) regions of the embryo by the gap genes; exemplified in insects by the actions of the Kruppel gene product.
Identifier: GO:0007356
Parent terms: is a anterior/posterior pattern specification; part of zygotic determination of anterior/posterior axis, embryo
